Organism: Homo sapiens
Source: Enrichr library Virus-Host PPI P-HIPSTer 2020
Set type: human proteins that interact, or are predicted to interact, with a virus or viral protein
Resource: http://phipster.org/

Genes (13):
ATM, GRB2, ITGA4, SFN, SRC, STAT1, STAT3, YWHAB, YWHAE, YWHAG, YWHAH, YWHAQ, YWHAZ

Gene set: Human rhinovirus A78 2A
